GO term: DEAD/H-box RNA helicase binding
Species: Rattus norvegicus
Database: Gene Ontology annotations
Description: Binding to a DEAD/H-box RNA helicase.
Identifier: GO:0017151
Parent terms: is a enzyme binding
Aspect: molecular function
Evidence codes: IEA electronic annotation; ISO sequence orthology

Genes annotated directly: enables, IEA; ISO (4):
Drosha, Etv3, Smad3, Smad5

Genes annotated directly: enables, ISO (4):
Sp7, Pot1, Casc3, Smad1
